rho protein signal transduction
Homo sapiens, Harmonizome dataset GO Biological Process Annotations 2015

A series of molecular signals within the cell that are mediated by a member of the Rho family of proteins switching to a GTP-bound active state. (Gene Ontology, GO_0007266)

Link: http://amigo.geneontology.org/amigo/term/GO:0007266
Set type: biological process

Genes (51):
- ADGRG1 (adhesion G protein-coupled receptor G1)
- ADRA2A (adrenoceptor alpha 2A)
- ADRB1 (adrenoceptor beta 1)
- AGTR1 (angiotensin II receptor type 1)
- ARHGAP1 (Rho GTPase activating protein 1)
- ARHGAP29 (Rho GTPase activating protein 29)
- ARHGAP4 (Rho GTPase activating protein 4)
- ARHGAP5 (Rho GTPase activating protein 5)
- ARHGAP6 (Rho GTPase activating protein 6)
- ARHGDIA (Rho GDP dissociation inhibitor alpha)
- ARHGDIB (Rho GDP dissociation inhibitor beta)
- ARHGDIG (Rho GDP dissociation inhibitor gamma)
- ARHGEF1 (Rho guanine nucleotide exchange factor 1)
- ARHGEF11 (Rho guanine nucleotide exchange factor 11)
- ARHGEF3 (Rho guanine nucleotide exchange factor 3)
- BCL6 (BCL6 transcription repressor)
- C15orf62 (chromosome 15 open reading frame 62)
- CDC42EP1 (CDC42 effector protein 1)
- CDC42EP3 (CDC42 effector protein 3)
- CDC42EP4 (CDC42 effector protein 4)
- CDC42EP5 (CDC42 effector protein 5)
- CDH13 (cadherin 13)
- CELSR1 (cadherin EGF LAG seven-pass G-type receptor 1)
- CFL1 (cofilin 1)
- CHUK (component of inhibitor of nuclear factor kappa B kinase complex)
- CNKSR1 (connector enhancer of kinase suppressor of Ras 1)
- COL1A2 (collagen type I alpha 2 chain)
- CTNNAL1 (catenin alpha like 1)
- EDNRA (endothelin receptor type A)
- EPS8L1 (EPS8 signaling adaptor L1)
- EPS8L2 (EPS8 signaling adaptor L2)
- GNA12 (G protein subunit alpha 12)
- GNA13 (G protein subunit alpha 13)
- HACD3 (3-hydroxyacyl-CoA dehydratase 3)
- LIMK1 (LIM domain kinase 1)
- MCF2L (MCF.2 cell line derived transforming sequence like)
- MYO9B (myosin IXB)
- PHACTR4 (phosphatase and actin regulator 4)
- PTH (parathyroid hormone)
- RHOA (ras homolog family member A)
- RHOB (ras homolog family member B)
- RHOD (ras homolog family member D)
- RHOG (ras homolog family member G)
- RHOJ (ras homolog family member J)
- ROCK1 (Rho associated coiled-coil containing protein kinase 1)
- ROCK2 (Rho associated coiled-coil containing protein kinase 2)
- ROPN1B (rhophilin associated tail protein 1B)
- RTKN (rhotekin)
- SRGAP1 (SLIT-ROBO Rho GTPase activating protein 1)
- TAX1BP3 (Tax1 binding protein 3)
- VANGL2 (VANGL planar cell polarity protein 2)
